# response to curcumin

Organism: Mus musculus
Source: Gene Ontology annotations
Aspect: biological process
Evidence codes: IEA electronic annotation; ISO sequence orthology

Any process that results in a change in state or activity of a cell or an organism (in terms of movement, secretion, enzyme production, gene expression, etc.) as a result of a curcumin stimulus.

Genes annotated directly (2):
- Plcg1 (phospholipase C, gamma 1): involved in, ISO
- Prkn (parkin RBR E3 ubiquitin protein ligase): involved in, IEA

Further genes annotated to more specific terms (1):
Lrrk2

Identifier: GO:1904643
Parent terms: is a response to ether; is a response to ketone
Child terms with annotated genes: cellular response to curcumin (1)
